ABC-type xenobiotic transporter activity
Schizosaccharomyces pombe, Gene Ontology annotations

Catalysis of the reaction: ATP + H2O + xenobiotic(in) = ADP + phosphate + xenobiotic(out).

Identifier: GO:0008559
Synonyms: ATP-dependent xenobiotic transmembrane transporter activity; xenobiotic transmembrane transporting ATPase activity
Parent terms: is a xenobiotic transmembrane transporter activity; is a ABC-type transporter activity
Aspect: molecular function
Evidence codes: IEA electronic annotation; IMP mutant phenotype; ISS sequence or structural similarity

Genes annotated directly (3):
- abc4 (vacuolar phytochelatin and glutathione S-conjugate ABC family transmembrane transporter Abc4): enables, IEA; ISS
- bfr1 (plasma membrane brefeldin A efflux transporter Bfr1): enables, IMP PMID:22840777
- pmd1 (leptomycin transmembrane transporter Pmd1): enables, IMP (has input leptomycin B; part of xenobiotic detoxification by transmembrane export across the plasma membrane) PMID:1349418
